Organism: Homo sapiens
Source: miEAA, NPInter mature

microRNAs (94):
- hsa-miR-1202
- hsa-miR-144-3p
- hsa-miR-320a-3p
- hsa-miR-635
- hsa-miR-561-3p
- hsa-miR-100-3p
- hsa-miR-3118
- hsa-miR-506-3p
- hsa-miR-942-5p
- hsa-miR-219a-2-3p
- hsa-miR-320c
- hsa-miR-217-5p
- hsa-miR-155-3p
- hsa-miR-874-3p
- hsa-miR-767-3p
- hsa-miR-16-1-3p
- hsa-miR-374a-3p
- hsa-miR-107
- hsa-miR-488-3p
- hsa-miR-2115-3p
- hsa-miR-497-3p
- hsa-miR-365a-3p
- hsa-miR-32-3p
- hsa-miR-658
- hsa-miR-124-3p
- hsa-miR-3065-3p
- hsa-miR-520h
- hsa-miR-1301-3p
- hsa-miR-888-3p
- hsa-miR-320d
- hsa-miR-520g-3p
- hsa-miR-186-3p
- hsa-miR-196a-3p
- hsa-miR-29a-3p
- hsa-miR-335-3p
- hsa-miR-298
- hsa-miR-551a
- hsa-miR-365b-3p
- hsa-miR-301b-3p
- hsa-miR-4429
- hsa-miR-646
- hsa-miR-101-3p
- hsa-miR-135b-5p
- hsa-miR-623
- hsa-miR-518a-3p
- hsa-miR-1285-3p
- hsa-miR-593-3p
- hsa-miR-15a-3p
- hsa-miR-4269
- hsa-miR-551b-5p
- hsa-miR-4308
- hsa-miR-1226-3p
- hsa-miR-424-5p
- hsa-miR-361-3p
- hsa-miR-103a-2-5p
- hsa-miR-455-3p
- hsa-miR-3180-3p
- hsa-miR-195-3p
- hsa-miR-320b
- hsa-miR-373-3p
- hsa-miR-512-3p
- hsa-miR-2116-3p
- hsa-miR-328-3p
- hsa-miR-24-2-5p
- hsa-miR-491-3p
- hsa-miR-4291
- hsa-miR-548p
- hsa-miR-2114-3p
- hsa-miR-4328
- hsa-miR-510-5p
- hsa-miR-204-5p
- hsa-miR-607
- hsa-miR-1276
- hsa-miR-301a-3p
- hsa-miR-29b-2-5p
- hsa-miR-9-3p
- hsa-miR-192-3p
- hsa-miR-616-3p
- hsa-miR-181c-3p
- hsa-miR-1827
- hsa-miR-875-3p
- hsa-miR-3200-3p
- hsa-miR-4276
- hsa-miR-424-3p
- hsa-miR-21-3p
- hsa-miR-29c-3p
- hsa-miR-215-5p
- hsa-miR-134-5p
- hsa-miR-545-3p
- hsa-miR-374b-3p
- hsa-miR-4272
- hsa-miR-527
- hsa-miR-15b-3p
- hsa-miR-2355-5p

microRNA set: BLMH
